Organism: Saccharomyces cerevisiae S288C
Source: Gene Ontology annotations
Aspect: molecular function
Evidence codes: IBA biological aspect of ancestor; IEA electronic annotation; IMP mutant phenotype; RCA reviewed computational analysis

Genes annotated directly (2):
- SCS7 (fatty acid alpha-hydroxylase): enables, IMP (part of very long-chain fatty acid metabolic process; occurs in membrane) PMID:9353282; RCA (part of sphingolipid biosynthetic process; occurs in cytosol; has input hydron; has input dioxygen; has input ferrocytochrome b5)
- SUR2 (sphingosine hydroxylase): enables, IMP PMID:9556590; IBA; IEA; RCA (part of sphingolipid biosynthetic process; occurs in cytosol; has input hydron; has input dioxygen; has input ferrocytochrome b5)

GO term: sphingolipid C4-monooxygenase activity
Catalysis of the reaction: a dihydroceramide + 2 Fe(II)-[cytochrome b5] + 2 H+ + O2 = a phytoceramide + 2 Fe(III)-[cytochrome b5] + H2O.
Identifier: GO:0102772
Parent terms: is a oxidoreductase activity, acting on paired donors, with incorporation or reduction of molecular oxygen, another compound as one donor, and incorporation of one atom of oxygen
